microRNA: mmu-miR-470-5p
Species: Mus musculus
Database: DIANA-TarBase v9

Targets supported by HITS-CLIP (3):
Capns1, Tgfbr2, Hemgn
